Organism: Homo sapiens
Source: Enrichr library TISSUES Curated 2025
Set type: genes or proteins expressed in a tissue or cell type
Resource: https://tissues.jensenlab.org/Search

Genes (15):
- KIR3DL1 (killer cell immunoglobulin like receptor, three Ig domains and long cytoplasmic tail 1)
- CCL4 (C-C motif chemokine ligand 4)
- KIR2DS2 (killer cell immunoglobulin like receptor, two Ig domains and short cytoplasmic tail 2)
- CD226 (CD226 molecule)
- KIR2DL3 (killer cell immunoglobulin like receptor, two Ig domains and long cytoplasmic tail 3)
- CD244 (CD244 molecule)
- RCC2 (regulator of chromosome condensation 2)
- CCL3 (C-C motif chemokine ligand 3)
- CLEC2D (C-type lectin domain family 2 member D)
- ZNF395 (zinc finger protein 395)
- IL23R (interleukin 23 receptor)
- MTREX (Mtr4 exosome RNA helicase)
- NCR2 (natural cytotoxicity triggering receptor 2)
- KIR3DL2 (killer cell immunoglobulin like receptor, three Ig domains and long cytoplasmic tail 2)
- RNF19B (ring finger protein 19B)

Set: LARGE GRANULAR LYMPHOCYTE
